Organism: Homo sapiens
Source: Enrichr library PheWeb 2019
Set type: genes mapped to variants associated with a trait
Resource: http://pheweb.sph.umich.edu/

Genes (17):
C17orf67, ZNF326, RERGL, SUDS3, NTF3, BHLHE23, ADAMTS17, GPR139, FAF2, PLCB4, ADAMTS19, ZEB2, MINAR2, CFAP47, ZNF804B, RP11-105C20.2, CDC42EP4

Set: Decreased libido
